Organism: Homo sapiens
Source: ChEA3 tissue library, liver
Content: genes co-expressed with the factor in samples of this tissue

Co-expressed genes (300):
CASP8AP2 ZNF518A PARGP1 KIF27 ZNF267 SMG1P6 ALG10 HAPSTR1 ARK2N ROCK1 CSNK1G1 PRIM2 UBE2Q2P2 PARG DCP1A AC004381.8 BMS1P2 RP11-252A24.2 ZFP90 CSPG4P11 ULK4P2 RRN3P2 SUGT1P3 AC092835.2 OR2C3
NFATC3 MRPS31P4 OBI1 ZNF512 HMGN2P35 SLC30A5 BMS1P4 RBBP4P2 ZNF718 RP3-465N24.5 RP11-611O2.3 AC092798.2 RP11-206L10.8 LRTM3 RP11-100G15.12 SUGT1P2 PPP1R2 CA5B SUGT1 CTC-250P20.2 SCAMP1 GNRHR RP11-458D21.5 USP3 SUGT1P1
RP11-15H20.8 STRIP1 SEPTIN7P6 PKD1L3 CC2D2B RPL23AP34 FAM91A1 LRP2BP H3-7 RP11-23J9.7 AC073135.8 CICP6 TAS2R12P NKAPP1 CEP164P1 CHRNB2 PRPF18 RP11-478C6.2 RP11-27I1.4 RP3-454G6.2 YTHDF3 LRRC7 DNM1P51 RP11-274B21.13 HMGN2P28
ZNF705EP ZNF322 GHRL RP11-885B4.2 UHRF2P1 RP11-382B18.5 RPL13AP6 PCBP2P1 INSL6 HLA-DPB2 MRPS31P5 H3P4 ZNF845 MIPEPP3 RP11-128B16.5 MRPL35P3 AC009120.3 CTB-20D2.1 RP11-119J18.1 CTD-2313N18.7 HNRNPA1P62 API5P2 CSNK1A1 RP11-55J15.2 ZNRF2P2
TEX12 RAB40AL ULK4P1 OR2A1 CCDC179 SMURF2P1 VPS11 RP11-551L14.4 UBE2L2 GPR79P BP-2171C21.2 CCPG1 RP11-303G3.6 RP11-369J21.13 RPL23AP53 MYLK4 FBXL13 RP11-307N16.6 CD99P1 RP11-741G21.1 RP11-343C2.9 CTD-2547E10.6 CTD-2666L21.1 RP11-403I13.4 BMS1P21
ANTXRLP1 AL365273.1 AC093642.5 ERICH6 RP11-508N22.9 RP5-937E21.8 RPSAP41 XX-FW81066F1.2 RPL13P6 ALG1L2 SCGB1A1 SPINK7 ST13P5 RP11-157L3.6 AC005779.2 AC018804.6 ANKRD20A17P ANKRD7 RP11-697N18.3 RP11-84A14.6 LDHAL6B RP11-73B2.6 ST3GAL1P1 FAM25A AC023908.1
VDAC1P8 MUC22 CCDC150P1 RP11-848P1.9 TTBK2 HSFY2 SIGLEC22P HCG22 RP13-210D15.4 AP002884.2 RP11-343C2.7 AC007389.1 ASB15 RP11-407P15.1 AC010642.2 MED28P7 ZNF19 AC007228.8 PSPC1P1 RP11-553K23.2 FAM91A3P DEFB109D LINC00674 IDI2 TRGV2
RP11-6B6.3 RP11-212P7.1 CLCP1 OR5AK2 RPS21P4 RP11-23J9.6 CLDN34 AC130709.1 RP11-322E11.6 RP11-123K3.4 IMPA1P1 RP11-403I13.9 CSNK2A3 AC010547.9 CH17-478G19.2 OR5BK1P ARMH4 PTCHD3P1 RP11-50E11.2 RPS10P16 RP11-576N17.3 AC000095.12 BMS1P7 GLUD1P6 RP11-69H7.2
RP11-342A23.1 PGBD4P3 RPL23AP11 EAF1 TSSK1B PPP1R2P2 FADS2B LCORL CLCA4 RP11-495P10.10 CTD-2285G11.1 TRIM26BP RP11-15B24.3 SPTLC1P1 ENPP7P4 CHFR EIF4ENIF1 RP11-295H24.3 ADAD2 XX-CR54.1 RP13-228J13.10 RP11-346J10.2 GOLGA8M RP11-275F13.3 OR6M3P
LMAN1L GJA9 RP11-605P22.1 HNRNPA1P7 RP11-143H17.1 ADAM20P1 FGF10 WRN RP11-475I24.9 AC018735.1 PSMB3P2 OFD1P6Y EEF1DP2 RPL23AP51 CTD-2207L17.1 LRRC77P AC243587.1 HMGN2P5 ADIPOQ CALML3 RP11-381O7.3 RP11-113D6.10 FAM238A PFN1P3 AC016582.2
TMF1 ZNF839P1 RP11-98L12.2 RP11-25H11.1 TPTE2P5 AC213203.1 RP4-614O4.11 SHQ1 RP11-1223D19.2 RP11-453E17.3 RP11-1221G12.2 RBBP4P1 RPS4XP16 LRRC63 SEC22B RP11-77K12.5 RP11-236F9.2 RP11-330M2.4 ADRB3 RP11-467J12.4 SLC6A21P PDZK1P1 HNRNPCP2 ESRRAP2 TRGV1
ZNF705A GLUD1P3 FAM25BP NUS1P2 AC025263.3 YWHAEP7 NBPF5P RP11-353N4.5 VSTM2A UBXN8 LRRC37A15P HMGN2P38 PFN1P6 ATE1OSP LA16C-306E5.2 RP5-1099D15.1 RP11-497H16.7 NBPF1 ZNF969P PDPR CFAP99 RP11-10G12.2 SPECC1L-ADORA2A RP11-248C1.3 ZC3H10

Transcription factor: CREB1 (cAMP responsive element binding protein 1)
